microRNA set: ARHGEF10L
Species: Homo sapiens
Database: miEAA, NPInter mature

microRNAs (11):
hsa-miR-197-3p, hsa-miR-324-3p, hsa-miR-412-3p, hsa-miR-296-3p, hsa-miR-328-3p, hsa-miR-1271-5p, hsa-miR-573, hsa-miR-188-3p, hsa-miR-22-3p, hsa-miR-96-3p, hsa-miR-766-3p
